# positive regulation of stress fiber assembly

Organism: Homo sapiens
Source: Gene Ontology annotations
Aspect: biological process
Evidence codes: IBA biological aspect of ancestor; IDA direct assay; IEA electronic annotation; IGI genetic interaction; IMP mutant phenotype; ISS sequence or structural similarity; TAS traceable author statement

Any process that activates or increases the frequency, rate or extent of the assembly of a stress fiber, a bundle of microfilaments and other proteins found in fibroblasts.

Genes annotated directly (42):
- ABL1 (ABL proto-oncogene 1, non-receptor tyrosine kinase): involved in, IMP PMID:24863063
- AMOT (angiomotin): involved in, TAS PMID:16043488
- APOA1 (apolipoprotein A1): involved in, IDA (occurs in smooth muscle cell) PMID:23726972
- ARHGEF10 (Rho guanine nucleotide exchange factor 10): involved in, IMP PMID:16896804; IBA; IEA
- ARHGEF10L (Rho guanine nucleotide exchange factor 10 like): involved in, IDA PMID:16112081; IBA; IEA
- ARHGEF15 (Rho guanine nucleotide exchange factor 15): involved in, ISS
- CARMIL1 (capping protein regulator and myosin 1 linker 1): involved in, IMP PMID:16054028; IEA
- CCDC88A (coiled-coil and HOOK domain protein 88A): involved in, IMP PMID:16139227
- CCN2 (cellular communication network factor 2): involved in, IDA (occurs in fibroblast) PMID:20008146
- CD47 (CD47 molecule): involved in, ISS (occurs in brain microvascular endothelial cell)
- CDC42 (cell division cycle 42): involved in, IMP (part of neuropilin signaling pathway; part of integrin-mediated signaling pathway) PMID:26051942; IMP PMID:8625410
- EPHA1 (EPH receptor A1): involved in, ISS; IEA
- EVL (Enah/Vasp-like): involved in, IMP PMID:23153535
- FERMT2 (FERM domain containing kindlin 2): involved in, IMP (occurs in mesenchymal stem cell) PMID:29496737
- FHOD1 (formin homology 2 domain containing 1): involved in, IDA PMID:15095401; IBA
- GPR65 (G protein-coupled receptor 65): involved in, IDA PMID:15618224
- ITGB1BP1 (integrin subunit beta 1 binding protein 1): involved in, ISS; IEA
- LIMCH1 (LIM and calponin homology domains 1): involved in, IMP PMID:28228547; IBA
- LPAR1 (lysophosphatidic acid receptor 1): involved in, ISS; IEA
- MYOC (myocilin): involved in, IDA PMID:19188438
- NF2 (NF2, moesin-ezrin-radixin like (MERLIN) tumor suppressor): involved in, IMP PMID:9537418
- NRP1 (neuropilin 1): involved in, IMP (part of neuropilin signaling pathway; part of integrin-mediated signaling pathway) PMID:26051942
- PAK1 (p21 (RAC1) activated kinase 1): involved in, IMP PMID:11864573
- PFN2 (profilin 2): involved in, IMP PMID:23153535; IBA; IEA
- PPM1E (protein phosphatase, Mg2+/Mn2+ dependent 1E): involved in, IDA PMID:11864573; IBA
- PPM1F (protein phosphatase, Mg2+/Mn2+ dependent 1F): involved in, IDA PMID:11864573; IMP PMID:20016286; IGI with RNAcentral:URS00001C770D_9606 (part of positive regulation of cell migration) PMID:26498692; IBA
- PXN (paxillin): involved in, IMP PMID:24863063
- RAC1 (Rac family small GTPase 1): involved in, IDA PMID:23129259; IMP PMID:8625410
- RAPGEF3 (Rap guanine nucleotide exchange factor 3): involved in, IMP PMID:21840392
- RGCC (regulator of cell cycle): involved in, IDA PMID:19158077
- RHOA (ras homolog family member A): acts upstream of or within, IDA PMID:15467718 | involved in, IMP PMID:8625410
- RHOC (ras homolog family member C): involved in, IMP PMID:20232393
- ROCK2 (Rho associated coiled-coil containing protein kinase 2): involved in, IMP PMID:20232393; IDA PMID:39106863
- S100A10 (S100 calcium binding protein A10): involved in, IMP PMID:23129259
- SERPINF2 (serpin family F member 2): involved in, IDA (occurs in fibroblast) PMID:20008146
- SFRP1 (secreted frizzled related protein 1): involved in, ISS
- SORBS3 (sorbin and SH3 domain containing 3): involved in, IDA PMID:9885244
- SYNPO2L (synaptopodin 2 like): involved in, ISS PMID:29206857
- TESK1 (testis associated actin remodelling kinase 1): involved in, TAS PMID:18216281; IBA; IEA; ISS PMID:18216281
- TGFB3 (transforming growth factor beta 3): involved in, IDA (occurs in epicardium) PMID:18718461
- TGFBR1 (transforming growth factor beta receptor 1): involved in, ISS (occurs in epicardium); IEA
- TPM1 (tropomyosin 1): involved in, ISS PMID:15897890

Genes annotated directly: involved in, IEA (7):
- BAG4 (BAG cochaperone 4)
- SDC4 (syndecan 4)
- SH3PXD2B (SH3 and PX domains 2B)
- SMAD3 (SMAD family member 3)
- TAC1 (tachykinin precursor 1)
- TACR1 (tachykinin receptor 1)
- WNT4 (Wnt family member 4)

Genes annotated directly: involved in, IBA (4):
FHOD3, PFN3, LIMK1, PFN1

Identifier: GO:0051496
Synonyms: up-regulation of stress fiber formation
Parent terms: is a positive regulation of actin filament bundle assembly; is a regulation of stress fiber assembly
Regulates: positively regulates stress fiber assembly
